hook
Caenorhabditis elegans, WormEnrichr library Anatomy GeneRIF

Set type: genes linked to the term through PubMed papers that mention both

Genes (16):
- gld-2 (Poly(A) RNA polymerase gld-2;polynucleotide adenylyltransferase)
- mab-5 (Homeobox protein mab-5)
- lov-1 (Location of vulva defective 1)
- unc-7 (Innexin;Innexin unc-7)
- plx-1 (Sema domain-containing protein)
- dop-2 (Dopamine receptor 2)
- lip-1 (Dual specificity protein phosphatase lip-1)
- dlg-1 (Disks large homolog 1)
- ajm-1 (Apical junction molecule;Apical junction molecule ajm-1)
- ccf-1 (CCR4-NOT transcription complex subunit 7)
- lin-2 (Protein lin-2)
- let-413 (PDZ domain-containing protein;Protein Scribble homolog let-413)
- fbf-1 (Fem-3 mRNA-binding factor 1)
- gld-1 (Female germline-specific tumor suppressor gld-1)
- sut-2 (Zinc finger CCCH domain-containing protein 14)
- smp-1 (Sema domain-containing protein;Semaphorin-1A)
